microRNA set: negative regulation of SCF-dependent proteasomal ubiquitin-dependent catabolic process (GO:0062026)
Species: Homo sapiens
Database: miEAA, GO Annotations indirect mature

microRNAs (65):
hsa-miR-101-3p, hsa-miR-1273h-5p, hsa-miR-1277-5p, hsa-miR-130b-3p, hsa-miR-1827, hsa-miR-190a-3p, hsa-miR-30b-3p, hsa-miR-3148, hsa-miR-3190-3p, hsa-miR-32-5p, hsa-miR-329-3p, hsa-miR-33a-5p, hsa-miR-34b-3p, hsa-miR-362-3p, hsa-miR-3681-5p, hsa-miR-3689a-3p, hsa-miR-3689b-3p, hsa-miR-3689c, hsa-miR-3689d, hsa-miR-376b-5p, hsa-miR-376c-5p, hsa-miR-377-5p, hsa-miR-3929, hsa-miR-3941, hsa-miR-4478,
hsa-miR-4491, hsa-miR-455-3p, hsa-miR-4649-3p, hsa-miR-4657, hsa-miR-4789-5p, hsa-miR-4797-5p, hsa-miR-485-5p, hsa-miR-499a-3p, hsa-miR-499b-3p, hsa-miR-5011-5p, hsa-miR-5191, hsa-miR-548c-3p, hsa-miR-550b-2-5p, hsa-miR-582-5p, hsa-miR-603, hsa-miR-6086, hsa-miR-6124, hsa-miR-634, hsa-miR-6499-3p, hsa-miR-6504-3p, hsa-miR-6516-5p, hsa-miR-665, hsa-miR-6779-5p, hsa-miR-6780a-5p, hsa-miR-6807-5p,
hsa-miR-6808-5p, hsa-miR-6833-5p, hsa-miR-6840-3p, hsa-miR-6849-5p, hsa-miR-6851-5p, hsa-miR-6880-5p, hsa-miR-6884-5p, hsa-miR-6893-5p, hsa-miR-7160-5p, hsa-miR-7161-3p, hsa-miR-7847-3p, hsa-miR-8485, hsa-miR-873-5p, hsa-miR-93-5p, hsa-miR-940
